# Anovulation MP:0008869

Organism: Mus musculus
Source: Enrichr library MGI Mammalian Phenotype Level 4 2024
Set type: genes associated with a phenotype
Resource: http://www.informatics.jax.org/

Genes (20):
- Ddr2 (discoidin domain receptor family, member 2)
- Camk4 (calcium/calmodulin-dependent protein kinase IV)
- Kiss1r (KISS1 receptor)
- Cyp27b1 (cytochrome P450, family 27, subfamily b, polypeptide 1)
- Lepr (leptin receptor)
- Kiss1 (KiSS-1 metastasis-suppressor)
- Esr1 (estrogen receptor 1 (alpha))
- Afp (alpha fetoprotein)
- Fshr (follicle stimulating hormone receptor)
- Sirt1 (sirtuin 1)
- Egr1 (early growth response 1)
- Gja4 (gap junction protein, alpha 4)
- Sgpl1 (sphingosine phosphate lyase 1)
- Six6 (sine oculis-related homeobox 6)
- Irs2 (insulin receptor substrate 2)
- Npc1 (NPC intracellular cholesterol transporter 1)
- Esr2 (estrogen receptor 2 (beta))
- Nrip1 (nuclear receptor interacting protein 1)
- Nos3 (nitric oxide synthase 3, endothelial cell)
- Cyp19a1 (cytochrome P450, family 19, subfamily a, polypeptide 1)
